Stx16
Mus musculus, miEAA, miRTarBase mature

microRNAs (5):
- mmu-miR-136-5p
- mmu-miR-3067-5p
- mmu-miR-324-3p
- mmu-miR-760-5p
- mmu-miR-873a-5p
